Curated Gene Ontology annotations of one organism
Evidence codes: EXP inferred from experiment; IDA direct assay; IPI physical interaction

identical protein binding (molecular function, GO:0042802)
- Q1H8W5 (Structural polyprotein): enables, IPI with UniProtKB:Q1H8W5 PMID:21124458

symbiont-mediated suppression of host JAK-STAT cascade (biological process, GO:0039514)
- F2YI08 (NsP2 protein): involved in, EXP PMID:20686047

host cell endoplasmic reticulum (cellular component, GO:0044165)
- F2YI08: part of, IDA PMID:23160199

Organism: Chikungunya virus
